Organism: Homo sapiens
Source: GenCC gene-disease validity submissions

Genes (1):
- TNFSF4 (TNF superfamily member 4): limited (autosomal dominant, PanelApp Australia)

Disease: myocardial infarction, susceptibility to
Identifier: MONDO:0012039
